Organism: Canis lupus familiaris
Source: Gene Ontology annotations
Aspect: biological process
Evidence codes: IEA electronic annotation

Genes annotated directly (2):
- CCDC6 (coiled-coil domain containing 6): involved in, IEA
- MTOR (mechanistic target of rapamycin kinase): involved in, IEA

GO term: positive regulation of SCF-dependent proteasomal ubiquitin-dependent catabolic process
Any process that starts or increases the rate, frequency or extent of SCF-dependent proteasomal ubiquitin-dependent protein catabolic process, the chemical reactions and pathways resulting in the breakdown of a protein or peptide by hydrolysis of its peptide bonds, initiated by the covalent attachment of ubiquitin, with ubiquitin-protein ligation catalyzed by an SCF (Skp1/Cul1/F-box protein) complex, and mediated by the proteasome.
Identifier: GO:0062027
Parent terms: is a positive regulation of proteasomal ubiquitin-dependent protein catabolic process; is a regulation of SCF-dependent proteasomal ubiquitin-dependent protein catabolic process
Regulates: positively regulates SCF-dependent proteasomal ubiquitin-dependent protein catabolic process
